Organism: Mus musculus
Source: miEAA, GO Annotations indirect mature

microRNAs (1):
mmu-miR-17-5p

microRNA set: chenodeoxycholate 7-alpha-dehydrogenase (NAD+) activity (GO:0106281)
